Organism: Homo sapiens
Source: CellMarker 2.0
Tissue: Blood
Condition: normal

Marker genes (6):
- ALOX5AP (arachidonate 5-lipoxygenase activating protein): experiment (PMID 35124428)
- CD14 (CD14 molecule): experiment (PMID 30674886)
- CD9g: experiment (PMID 35124428)
- F5 (coagulation factor V): experiment (PMID 35124428)
- IL1R2 (interleukin 1 receptor type 2): experiment (PMID 35124428)
- THBS1 (thrombospondin 1): experiment (PMID 35124428)

Cell type: CD14+ monocyte, Blood
Cell Ontology: CL:0001054
Papers: Single-cell RNA-seq denoising using a deep count autoencoder. Nature communications 2019 (PMID 30674886) | The independent prognostic value of global epigenetic alterations: An analysis of single-cell ATAC-seq of circulating leukocytes from trauma patients followed by validation in whole blood leukocyte transcriptomes across three etiologies of critical illness. EBioMedicine 2022 (PMID 35124428)
